Structure: dorsal pancreatic duct
Species: Mus musculus
Database: Alliance of Genome Resources curated wild-type expression
Identifier: EMAPA:32953
Parent terms: is a pancreatic duct; part of pancreas
Child terms with annotated genes: dorsal pancreatic duct of pancreas body (2); dorsal pancreatic duct of pancreas tail (2)
Aspect: anatomical structure

Genes expressed here (4):
- Ppy (pancreatic polypeptide): (TS24, immunohistochemistry) PMID:1811941
- Ins1 (insulin I): (TS23, immunohistochemistry) PMID:1811941
- Gcg (glucagon): (TS27, immunohistochemistry) PMID:1811941; (TS24, immunohistochemistry) PMID:1811941; 1 more
- Ins2 (insulin II): (TS23, immunohistochemistry) PMID:1811941

Further genes annotated to more specific terms (2):
Dll1, Notch2
